Prdm1 (PR domain containing 1, with ZNF domain) (part 1 of 3)
Mus musculus, UniBind robust binding sites

Method: ChIP-seq peaks with a well-placed motif match, within 1000 bases of a transcription start site; from most of the collection's experiments

Genes with a site, most supported first (6531):
Vcpip1, Gm39590, Poglut2, Bivm, Gm31812, Stat1, ENSMUSG00000100253, Gm7967, Elk4, Zbed6, Zc3h11a, Rgl1, Smg7, Rnasel, C230024C17Rik, Glul, Teddm2, Mir8114, Tor1aip1, Zbtb37, Gas5, Gm26224, Gm22489, Suco, Prrc2c,
Mpc2, Dcaf6, Drc8, Mia3, Dusp10, 1700056E22Rik, Ppp2r5a, ENSMUSG00000094131, ENSMUSG00000099208, ENSMUSG00000110967, Ncoa7, Zup1, Crybg1, ENSMUSG00000075162, Asf1a, Mcm9, Snrpd3, Gucd1, Gm47015, Ric8b, Patz1, Ddx56, Ccm2, Nsg2, Top3a,
Smcr8, Elac2, Borcs6, ENSMUSG00000072809, Aspa, Spag5, Cltc, Retreg3, Tubg1, Atxn7l3, Spata32, P4hb, Cenpx, Lrrc45, Dnajc27, Atad2b, Gm48898, Smc6, Gen1, Arhgap5, Cfl2, ENSMUSG00000113209, Nemf, ENSMUSG00000112545, Gm20702,
H2ac13, H2bc13, H3c10, ENSMUSG00000105014, Hfe, Gm29675, Serpinb9, Psmg4, Erap1, Depdc1b, ENSMUSG00000090358, Zcchc24, Rnf31, Psme2, Parp4, Cpap, Wdfy2, Mir8098, Pbk, Dock5, Tpt1, Gm4285, Gpalpp1, Nufip1, Prkaa1,
Gm49311, Myc, ENSMUSG00000116289, Them6, Tnrc6b, Gm49512, Smdt1, Tuba1b, ENSMUSG00000116223, 4930578M01Rik, Larp4, ENSMUSG00000100084, Cbx5, Ciita, Bfar, Pphln1-ps1, Tbx1, 2510009E07Rik, Gm49607, Lsg1, Csta2, Tmem242, Wdr27, 1600012H06Rik, Chd1,
Abca3, Abca17, ENSMUSG00000066170, ENSMUSG00000097714, Srsf3, Gm16196, Cmtr1, Slc37a1, ENSMUSG00000118295, Ndufa7, Rps28, Tapbp, Gm19412, Tubb5, ENSMUSG00000092366, Trim26, Pot1b, Plin3, Rab12, Birc6, Calm2, Taf7, Seh1l, Gm26910, Cyb5a,
Ndufs8, Tut1, Vps13a, ENSMUSG00000046388, Pgam1, Avpi1, Gm50323, Smndc1, ENSMUSG00000117768, Upf2, Cacnb2, ENSMUSG00000075525, Vav2, Cfap77, Fubp3, Zbtb6, Rbm43, Acvr1c, Hnrnpa3, Gm24574, Ino80, Bcl2l11, Snph, Mmp24os1, Pltp,
Kcnb1, 1110018N20Rik, Ogfr, Ppm1l, Prcc, Dennd4b, Rfx5, Wars2, Csde1, Dennd2d, Lrif1, Cdc14a, Gbp2, Nbn, Casp8ap2, Ccdc107, Rmrp, Dennd4c, ENSMUSG00000054351, Rnf220, Phactr4, Kif17, Tmco4, Rcc2, ENSMUSG00000078494,
Pmpcb, Nub1, Ctbp1, Gm43184, Gm43183, Tbc1d1, Smim14, Gm43552, ENSMUSG00000107195, Fryl, Rufy3, 2010109A12Rik, Ccni, Gm43855, Tgfbr3, Oas3, Gm43069, Tmed2, Slc15a4, Gm43474, Bcl7b, Ssc4d, Zkscan1, Tmem168, Cadps2,
Gm22267, Gstk1, Snx10, Foxp1, Setd5, Gt(ROSA)26Sor, Gm15856, Gm44148, Tapbpl, ENSMUSG00000056771, Gm44000, Bcl2l14, Dusp16, Tuba3b, Hspbp1, B9d2, Rinl, Cox7a1, Nosip, Prrg2, Gm45713, Flt3l, Trim21, Fus, Pnpla2,
Hapln4, B3gnt3, Tom1, Gm45822, Nr3c2, Elmod2, Gm45640, Nlrc5, ENSMUSG00000097194, Ca7, Psmb10, Ap1g1, Mlkl, Wdr59, Gse1, Chek1, Vwa5a, Rps25, Trappc4, Pafah1b2, Psma4, AY074887, Peak1, Scamp2, Cep70,
Gm38327, Rpl29, Qars1, Oxsr1, Usp27x, Gm14379, Gripap1, Septin6, Prps1, Sgk3, Vwa3b, Cracdl, ENSMUSG00000103531, Slc9a2, Slc39a10, Pard3b, Acadl, Ttll4, Trip12, Sp110, Gm16094, Pask, Ppp1r7, Ccnt2, 2900009J06Rik,
ENSMUSG00000100357, Tor3a, Rasal2, Cfap126, Usf1, Rgs7, Opn3, Chml, Ahctf1, ENSMUSG00000073486, ENSMUSG00000089429, Atf3, Map3k5, Echdc1, ENSMUSG00000110830, Hddc2, Gm47445, Cd164, Gm48061, Gm5950, Tbc1d32, Plpp2, Atp5f1d, Ncln, Rtcb,
Plxnc1, Gm35722, Llph, Pip4k2c, Stat6, Myl6b, Tcn2, Osm, Lif, Zmat5, Uqcr10, Ap1b1, Ugp2, Gm12043, Sap30l, 2010001A14Rik, Tom1l2, Drc3, Cox10, ENSMUSG00000087497, Arhgef15, Trp53, Ctdnep1, Elp5, ENSMUSG00000105100,
Tlcd2, Timm22, Tefm, AA465934, Hnf1b, ENSMUSG00000085235, Ddx52, Tada2a, Ppm1e, Srsf1, Gm11508, Odad4, Wnt3, Cdc42ep4, Baiap2, Gm11767, Dnmt3a, Cmpk2, Nampt, ENSMUSG00000113182, Nin, Tmx1, Syne2, Gm30025, Aldh6a1,
Lin52, Ahsa1, Vipas39, ENSMUSG00000106561, Btbd7, Syne3, Exoc3l4, Nudt14, Tasor2, Net1, Klf6, Zmynd11, Ggps1, Arid4b, Or2w6, H4c1, H3c1, Hivep1, Pdlim7, Slc12a7, Pdcd6, Arb2a, Polk, Cert1, Dimt1,
Fst, Gm47040, Gm47759, Anxa7, Tm9sf1, Gm49747, Tnfrsf19, Kif13b, Rb1, Commd6, Spry2, Nadk2, Oxr1, Serhl, Lrrk2, Tfcp2, Pcbp2, Litaf, Zc3h7a, Cpped1, Zdhhc8, Map3k13, 1300002E11Rik, Tra2b, St6gal1,
BC106179, Il1rap, Hspbap1, Arhgap31, Senp7, Zfp654, Mx2, 4930517M08Rik, Zfp160, Rps2, Snora64, Snora78, ENSMUSG00000090101, Spsb3, Nubp2, Haghl, Ccdc78, Jmjd8, Gm50295, Anks1, Tcp11, Gm50238, Ephx3, H2-T22, Gm6034,
H2-T13, 2410017I17Rik, ENSMUSG00000092457, Aars2, Zfp318, Ranbp3, Spdya, Mcfd2, Riok3, Prelid2, Trim36, ENSMUSG00000103616, Pggt1b, Smim3, Hmgxb3, Haus1, Atp5f1a, Chka, ENSMUSG00000082848, Unc93b1, Ssh3, Drap1, AI837181, Gm31166, Map3k11,
Pcnx3, Gm50315, Ubxn1, Pfpl, Klf9, Tjp2, Hectd2, Tm9sf3, Fbxw4, Sh3pxd2a, Shoc2, Bbip1, Frmd4a, Gm37520, Mllt10, Pdss1, ENSMUSG00000069136, Agpat2, Snora17, Snhg7os, Ttll11, Pdcl, Rnd3, Nmi, Arl6ip6,
Prpf40a, Baz2b, ENSMUSG00000086603, Gca, Klhl23, Cdca7, Plekha3, Cwc22, Trim44, Dnajc24, ENSMUSG00000074981, Lpcat4, Arhgap11a, Itpka, Zfp106, Ccndbp1, AU019990, Mcm8, Trmt6, Rbck1, Trib3, 1700003F12Rik, Dsn1, Zswim1, Znfx1,
Zfas1, Gm25878, ENSMUSG00000098430, Slc9a8, Lsm14b, Tpd52, Setd7, 5031434O11Rik, ENSMUSG00000104166, Serp1, Eif2a, Gmps, Ift80, Smc4, Kpna4, Pdcd10, Mnd1, Pear1, Mir92b, Adar, Gm55835, Tpm3, Rab13, Rps27, H4c14,
Gm38227, Rnf115, Polr3c, Mov10, Wdr77, Csf1, Gm12524, Ppa2, Gm43254, Pkn2, Gm43646, Wls, Rps20, Gm24016, C9orf72, ENSMUSG00000084828, Rnf38, Tdrd7, Hsdl2, Tle1, C630043F03Rik, Rims3, 1700003M07Rik, Ahdc1, ENSMUSG00000085833,
Nbl1, ENSMUSG00000081179, ENSMUSG00000083473, Gm13203, Arhgef16, Prdm16, Cdk6, Akap9, Gm43728, Pisd, Tnip2, Cc2d2a, ENSMUSG00000105519, N4bp2, ENSMUSG00000106978, Tmem165, Ppat, Paics, Wsb2, Med13l, Oas1c, Oas1b, Sfswap, ENSMUSG00000104873, Prkrip1,
Trim56, Pop7, 9130604C24Rik, Gm43378, Gm15708, Pdap1, Bud31, Umad1, Coxfa4, Phf14, Impdh1, Tmem140, Rab19, Mrps33, Kcmf1, Sumf1, Jagn1, Hnrnpf, ENSMUSG00000042087, Fbxl14, Ccdc77, Ptms, Etv6, Pyroxd1, 1810019N24Rik,
Calm3, Irf2bp1, Clasrp, Kcnn4, Ltbp4, Map4k1, E130208F15Rik, Lin37, ENSMUSG00000097509, Pnkp, Gm45041, Igf1r, Fanci, Pex11a, Wdr93, Mex3b, Art2b, Il18bp, Nrip3, Sbf2, Usp47, Gm44703, Plekha1, ENSMUSG00000086108, Zranb1,
Ebf3, Gm16201, Rnh1, Slc25a22, Nadsyn1, Dhcr7, Stxbp2, ENSMUSG00000109056, Tlr3, Gm45542, Fbxo8, Rab8a, Gm16091, ENSMUSG00000094594, Lyl1, Psme3ip1, Rspry1, Psmd7, Mir101c, Yap1, Gm45494, Gm47154, Kri1, Ets1, Gramd1b,
Bco2, Il18, Ptpn9, Arid3b, Tle3, ENSMUSG00000074256, Gsta4, Snx14, Cep63, Anapc13, Rbm15b, Hyal2, Gm9917, Gm47875, ENSMUSG00000111532, Ubp1, 5730405O15Rik, Uxt, A230072C01Rik, Stag2, Gm37564, Atp11c, Sh3kbp1, Msl3, Rpl7,
Gm38342, Ly96, Mcm3, Gm20587, Tmem14a, Pou3f3, Gm20646, Gtf3c3, Ankrd44, Sumo1, Prkag3, Gm16092, Gm7592, Gm55258, Sp140, A630001G21Rik, Armc9, B3gnt7, Gm28626, Ptma, Scly, Steap3, Ddx18, Rassf5, Arl8a,
Csrp1, Cdc73, Uchl5, Ro60, Gm25663, Gm29170, BC034090, Tomm40l, B4galt3, Psen2, Gm31728, Gm5533, Prox1, Prox1os, Akap12, Esr1, E030030I06Rik, ENSMUSG00000097295, Tbpl1, Slc18b1, Gm40614, Epb41l2, Calhm6, Ppil6, Lin28b,
Gopc, Supv3l1, 4930507D05Rik, Slx9, Icosl, Trappc10, Abca7, Abhd17a, Gm29093, Sirt6, Syn3, Lta4h, Cnot2, Cand1, Pan2, Pa2g4, Dnajc14, Ormdl2, Sarnp, Pik3ip1, Gm12592, Pes1, ENSMUSG00000084231, Eml6, Ttc1,
Grm6, Rmnd5b, Zcchc10, Carinh, Rapgef6, Zswim7, Ttc19, Fxr2, Gm12309, Ankfy1, ENSMUSG00000105756, Git1, Ggnbp2, ENSMUSG00000088091, ENSMUSG00000096205, Cdk5rap3, D030028A08Rik, Psmb3, Erbb2, Nr1d1, Ifi35, Cep95, Ddx5, Amz2, Rab37,
Nherf1, Exoc7, Prpsap1, Hgs, Arl16, Csnk1d, Asxl2, 1110002L01Rik, 1700022H16Rik, Dld, Bzw2, Ankmy2, Sav1, Atp6v1d, Eif2s1, Acot2, Ubr7, Gm20604, Gon7, Gm28051, Cep170b, ENSMUSG00000089482, C230035I16Rik, Exoc2, ENSMUSG00000056257,
Zfp169, ENSMUSG00000053181, Thoc3, Zfp825, Gm49763, Nr2f1, Cetn3, ENSMUSG00000097793, Mef2c, Fam151b, Gcnt4, Ptcd2, Mrps27, Smim15, Dnase1l3, Top2b, Nr1d2, Camk2g, Gm30108, Arf4, ENSMUSG00000090861, Glt8d1, Spcs1, Timm23, Parg,
Cnih1, Gm48933, Mettl17, Tox4, Rab2b, Traj26, Traj25, Psme1, ENSMUSG00000115531, Lrch1, Klf5, Ubac2, ENSMUSG00000102112, Tmtc4, Ankrd33b, Gm49300, Gm34150, Gm49077, ENSMUSG00000095297, Gm19303, Sntb1, Derl1, Asap1, Chrac1, Ptk2,
Gm49066, Rhpn1, Apobec3, Zc3h7b, Polr3h, Zbed4, Pus7l, Irak4, Gm41392, Tmbim6, Tmt1a, Prr13, Map3k12, Tarbp2, Crebbp, 4930509G22Rik, Ap2m1, Snord2, Lpp, A230028O05Rik, Ccdc50, Pcyt1a, Fam162a, Mix23, Gm49662,
4932412D23Rik, Gm9968, Sidt1, Bbx, Gm25986, Scaf4, Psmb1, Gm50107, Pdxk-ps, Zfp763, Gm50336, Tap1, Psmb9, Tap2, Gm20496, Hspa1b, Clic1, H2-D1, Cchcr1, Tcf19, H2-T10, ENSMUSG00000092277, H2-T5, Gm20478, 9130008F23Rik,
Gtf2f1, ENSMUSG00000109739, Khsrp, Tnfsf9, Gm11110, Pja2, Ypel5, Prkce, ENSMUSG00000088480, Svil, Zeb1, ENSMUSG00000063087, ENSMUSG00000103138, Epb41l4a, Reep5, Cdc23, Gm5095, Tnfaip8, ENSMUSG00000086600, Csnk1a1, Nedd4l, Sec11c, Tmx3, Rad9a, Gm30082,
Prdx5, Trmt112, Osbp, Mpeg1, Jak2, Ifit1, Ifit1bl2, Ldb1, ENSMUSG00000025783, Gm13261, Enkur, Thnsl1, Psd4, Qsox2, Barhl1, Fnbp1, Pbx3, Wdr38, ENSMUSG00000085755, Nfe2l2, E030042O20Rik, Agbl2, Cd82, ENSMUSG00000085417, Bdnf,
Platr8, Rmdn3, Capn3, Trpm7, ENSMUSG00000079001, Dnmt3b, ENSMUSG00000079000, Eif2s2, Acss2, Ppp1r16b, Gm14321, Mocs3, Dpm1, ENSMUSG00000093752, Il7, Cyp7b1, Dcun1d1, ENSMUSG00000085655, Ccna2, Mfsd1, Gm37901, Plrg1, Lrba, Mab21l2, Cct3,
Tsacc, Cks1b, Shc1, Gm16540, Them4, Sema6c, Ciart, Anp32e, Bola1, Pias3, Acp6, Lrig2, ENSMUSG00000105659, Gm29560, Psma5, ENSMUSG00000085102, Bcar3, Synpo2, Miga1, Ndufaf4, Gm12493, Whrn, ENSMUSG00000063314, Usp1, Gm37253,
Kif2c, Slc6a9, Ccdc28b, Alpl, Ece1, Smarca5-ps, Eno1, Ptpn12, Armc10, Fbxl13, Dnajb6, ENSMUSG00000053121, Gm43809, Atp5me, ENSMUSG00000118523, Idua, Oasl2, Rbm19, Gm43571, Kdm2b, Vps37d, Agfg2, Zcwpw1, Sdk1, Gm43598,
Stard13, ENSMUSG00000097321, Gm43197, Ppp1r9a, Nup205, Mtpn, Trbv12-1, Gm5990, Pals2, Hottip, ENSMUSG00000099173, ENSMUSG00000099229, Creb5, Gm43905, A430010J10Rik, Serbp1, Mat2a, Gm44101, ENSMUSG00000100219, Tmcc1, Cxcl12, Csgalnact2, Usp18, Apobec1, Clec12b,
Rassf8, ENSMUSG00000085658, Sinhcaf, U2af2, Gm45133, Gemin7, Relb, Sertad3, ENSMUSG00000046372, Zfp939, ENSMUSG00000074903, Nr1h2, Fuz, Odad1, Mphosph10, Mcee, Fam169b, ENSMUSG00000086628, Uvrag, Gm45185, Mrpl48, Art2a, Trim12c, Akip1, Bmal1,
Psma1, Nucb2, Atxn2l, Srcap, 1700008J07Rik, Inpp5f, Ate1, Bnip3, Tnni2, Tnfrsf22, Tpcn2, Map2k7, Gm49320, Lamp1, Rnf170, Hook3, Gm45692, Pofut3, Gm35021, AI429214, Irf2, Gm16675, Gm31786, Vegfc, Galnt7,
Cyld, Tk2, Enkd1, 4933405L10Rik, Cog8, Nip7, Terf2, Mir7075, Piezo1, Ankrd11, 2810013P06Rik, Spg7, Arv1, Ttc13, Cep57, Fam76b, Ilf3, ENSMUSG00000110915, Stt3a, Gm26787, Hspa8, Sorl1, Bcl9l, Gm47205, Ddx10,
Kif23, ENSMUSG00000111232, Map2k1, Dpp8, ENSMUSG00000095892, Lrrc1, ENSMUSG00000099094, ENSMUSG00000102882, Ibtk, ENSMUSG00000103715, Zic1, Aste1, Dusp7, Parp3, Usp4, Shisa5, Ptpn23, Gm31410, Ctnnb1, Elf4, Diaph2, Slco5a1, Gm7593, Adgrb3, Gm9884,
Ptpn18, ENSMUSG00000100280, Unc50, Coa5, Rpl31, Akap19, Capstert, Gm28981, Gm4319, Pax3, Sp100, Gm17017, Pde6d, Clasp1, Gm37781, Slc35f5, ENSMUSG00000086706, Srgap2, Fam72a, Mdm4, Gm29257, Lax1, Gm38140, Tmem9, Rgs16,
Acbd6, Tor1aip2, 2810442N19Rik, Atp1b1, Gm37502, Nos1ap, Pfdn2, Nit1, Slamf7, Cd84, Slamf8, Ifi214, Mtarc2, Gm38155, Gm28172, Angel2, Mir205hg, Cd46, Ppp1r14c, Ipcef1, Gm26674, Ifngr1, L3mbtl3, ENSMUSG00000097742, ENSMUSG00000081873,
Gm47379, Rfx6, ENSMUSG00000112592, Mir5108, Ddx21, Gm47257, Egr2, Ank3, Gstt3, Gm20441, Pcsk4, Reep6, Adat3, Scamp4, Fbxo7, ENSMUSG00000097692, ENSMUSG00000054027, Utp20, Ano4, Gm32468, Gm33377, Pawr, Myrfl, ENSMUSG00000112470, Lrig3,
Mbd6, ENSMUSG00000092593, Zc3h10, Rab5b, Cdk2, Gm31793, Urgcp, Gm24000, Upp1, Xpo1, Ppp4r3b, ENSMUSG00000086725, Foxi1, Rars1, ENSMUSG00000082614, Sox30, ENSMUSG00000080487, Canx, Jade2, Cdkl3, G3bp1, Gm12246, Gid4, Atpaf2, Gm12304,
Rpl26, Kcnab3os, Eif4a1, Eif5a, Acadvl, Arrb2, Mink1, Derl2, Mis12, Nlrp1b, Xaf1, Mybbp1a, Rph3al, Abhd15, Nufip2, Lgals9, Slfn9, Wfdc21, Ints2, Tmem100, Tom1l1, Spag9, Kat7, Gm11520, Hoxb5,
Fbxo47, Rpl19, Ccr7, Cnp, Rundc1, Gm27029, Ptges3l, Tmem106a, Rdm1, ENSMUSG00000065767, Bloodlinc, Dcakd, Mapt, 1810010H24Rik, Bptf, Psmd12, Rpl38, Gprc5c, Cd300lf, ENSMUSG00000085651, Tmc6, Cybc1, Metrnl, 2810032G03Rik, Lratd1,
Rsad2, Rps7, Atxn7l1, Crppa, 3110039M20Rik, Scfd1, Egln3, F730035M05Rik, Psma3, Hspa2, 4930426I24Rik, Sipa1l1, Gm48242, ENSMUSG00000113776, Mideas, Isca2, Npc2, Eif2b2, Acyp1, Zc2hc1c, Tgfb3, Gm48008, Angel1, Gpr65, Gm47139,
Atxn3, Clmn, Gm47980, Ppp2r5c, Mir203, ENSMUSG00000105928, ENSMUSG00000093765, Wdr37, Gm48374, Heatr1, Psma2, Mrpl32, Gli3, Gm11333, Ripor2, Serpinb6a, 1110046J04Rik, Gm40910, Fars2, Lyrm4, Tfap2a, Nedd9, Gm26877, Phactr1, ENSMUSG00000114843,
A330033J07Rik, Phf2, ENSMUSG00000086889, Gadd45g, Gm48548, Gas1, Gm48488, Gm16134, Slc71a2, Zfp87, Gm26965, Zfp729b, Rfesd, ENSMUSG00000114366, ENSMUSG00000050334, Atg10, Ssbp2, Msh3, Dhfr, Foxd1, Naip2, ENSMUSG00000104214, Mast4, Gm15287, ENSMUSG00000114656,
Gm48876, Cspg4b, Parp8, Hmgcs1, Psmd6, Thrb, Ecd, Fam149b, Arhgef3, Dcp1a, Bmpr1a, Mat1a, Txndc16, Gpr137c, Fbxo34, Gm35166, Otx2, Gm49256, Hnrnpc, Traj50, Traj49, Lrp10, ENSMUSG00000115767, Prmt5, Ap1g2,
Gmpr2, Nedd8, Rnaseh2b, Ints6, Mir124a-1hg, Fbxo16, Lcp1, Tsc22d1, Gm49220, 9330188P03Rik, Gm5089, Rpl37, Drosha, 6030458C11Rik, Retreg1, Fzd6, ENSMUSG00000097875, Angpt1, ENSMUSG00000097805, Ebag9, Deptor, Gm9920, Gm41336, Adcy8, ENSMUSG00000101132,
Gm37042, Gsdmd, Plec, Parp10, Mroh1, Gpt, Gga1, Tomm22, Cbx7, Sack1f, Mrtfa, 4930483J18Rik, ENSMUSG00000091492, ENSMUSG00000091198, Xrcc6, Desi1, Tbc1d22a, 4833422M21Rik, Slc38a2, Gm38144, Ddx23, Rhebl1, Lima1, Gm49423, ENSMUSG00000052414,
Atf7, Ppp1r1a, Socs1, Gm11172, Ntan1, ENSMUSG00000099314, 2610318N02Rik, Mir301b, Klhl22, Klhl6, ENSMUSG00000116922, Atp13a4, Hes1, ENSMUSG00000086324, Iqcb1, Eaf2, Cfap91, Cggbp1, Sod1, Paxbp1, 4931406G06Rik, Rcan1, Morc3, ENSMUSG00000116927, Chaf1b,
Mrpl18, Tcp1, Thbs2, Pdcd2, E4f1, Pgap6, Mrpl28, Fam234a, Itpr3, Mapk14, Pde9a, Hsf2bp, Akap8, H2-K1, Psmb8, Csnk2b, Gpank1, H2-Q4, ENSMUSG00000079505, Ier3, H2-T7, Hsp90ab1, F630040K05Rik, Polh, Xpo5,
Tbcc, Treml2, Uhrf1, Trip10, Mtcl1, Arhgap28, Gm26124, Tmem178, ENSMUSG00000117611, ENSMUSG00000098323, Six3os1, ENSMUSG00000099332, Gm50081, ENSMUSG00000114088, Sap130, Srp19, Pcdhac1, Pcdhgc4, Ndfip1, ENSMUSG00000099024, Stk32a, Snx24, Synpo, Rps14, Cdx1,
St8sia3os, Afg3l2, Smad4, Acaa2, ENSMUSG00000088689, Gm23119, Lipg, Ctif, ENSMUSG00000087838, Nfatc1, Sall3, Neto1, Cpt1a, Tcirg1, Pygm, Mark2, Mta2, Fads2, Or5b105, ENSMUSG00000090147, C330002G04Rik, Smarca2, Pum3, ENSMUSG00000117788, Cd274,
Gm50173, Pcgf5, Crtac1, Dnmbp, Scd1, Btrc, ENSMUSG00000114673, Poll, Dpcd, Tcf7l2, Casp7, Ablim1, Gfra1, Suv39h2, Bend7, Optn, Camk1d, Nudt5, Cdc123, Celf2, Gm23608, Il15ra, ENSMUSG00000065644, Arrdc1, Dph7,
Fam163b, Col5a1, Phyhd1, Ak1, ENSMUSG00000108210, Gm44144, Gm13474, Kynu, ENSMUSG00000083449, Gpd2, ENSMUSG00000054181, Ifih1, Fign, Dcaf17, Mettl8, Cybrd1, Btbd18, Prg3, Celf1, Madd, Mdk, Phf21a, Large2, Api5, Prr5l,
Cd44, ENSMUSG00000103562, ENSMUSG00000099470, Chp1, Exd1, Ndufaf1, AV039307, Ell3, Spef1, Lamr1-ps1, Gm36967, ENSMUSG00000074763, Sec23b, Kiz, Zfp442, Acss1, E130215H24Rik, Scrt2, Cox4i2, Cdk5rap1, Manbal, Cd40, A530013C23Rik, Dok5, Zbp1,
Rab22a, Ppp4r1l-ps, Dido1, Ythdf1, Gm16685, ENSMUSG00000104092, Mecom, ENSMUSG00000085702, Ttc14, Zfp267, Plk4, Larp1b, Jade1, Gm38326, Gfm1, Schip1, ENSMUSG00000102677, Gm35584, Fbxw7, Nes, Rhbg, Khdc4, Gm43714, Selenbp2, ENSMUSG00000084846,
Tnfaip8l2, H2bc21, H2ac20, Gm15444, ENSMUSG00000106431, Igsf3, Gm42679, St7l, Capza1, Amigo1, Dph5, A930005H10Rik, Gm4332, Gclm, Sec24d, Mettl14, Mcub, Gstcd, 4930539J05Rik, Gm42822, Unc5c, ENSMUSG00000089737, Ddah1, Adgrl2, Dnajb4,
Zzz3, Gm43857, Runx1t1, Platr9, Ubap1, Tesk1, Polr1e, Pakap, Ccdc171, Gm27046, Adamtsl1, Gm12681, Dnajc6, Ttc4, Gm29434, ENSMUSG00000095676, Sfpq, Hdac1, Pef1, Pum1, ENSMUSG00000084869, Ythdf2, ENSMUSG00000077323, Gm28872, Med18,
Gm29942, Slc30a2, 1700021N21Rik, Pink1, Mir7019, Szrd1, Fblim1, Dhrs3, ENSMUSG00000082195, Gm13140, Gm13135, Zfp988, Zfp933, Fbxo6, Kcnab2, Megf6, Pex10, Cfap74, C1qtnf12, Steap2, Tmem243, Gm42675, Sema3c, Rsbn1l, En2,
Ube3c, Selenoi, ENSMUSG00000101678, Gtf3c2, Eif2b4, Snx17, Gm9970, Add1, Grpel1, 2210406O10Rik, Med28, Kcnip4, Gm43176, Pi4k2b, Gm3716, Klhl5, Gm43772, Apbb2, Tmem33, Gm40314, Gm19583, Pdgfra, ENSMUSG00000089481, Cxcl10, Prdm8,
Gbp9, Gbp8, Gbp4, Gbp10, Lrrc8d, 1700028K03Rik, Tmed5, Chek2, Hscb, Cryba4, Grk3, 2900026A02Rik, Gm57857, Ddx54, Rita1, Cux2, Ncor2, Stx2, Tmem248, Gm6598, Abhd11, Gm43372, Rasa4, Plod3, Znhit1,
Card11, ENSMUSG00000098039, Zkscan5, Lnx2, Polr1d, Uspl1, Mm2pr, Glcci1, A430035B10Rik, Met, Kcnd2, Grm8, Gm37940, Atp6v1f, Ahcyl2, Mest, Zc3hav1, Dennd11, Fam131b, Malsu1, Skap2, Gm44077, Herc3, Eif2ak3, Gm44770,
Gm18402, Gm32591, Tlx2, Dysf, Dusp11, 4930553P18Rik, Timcc, Prickle2, Adamts9, Shq1, Chl1, Trnt1, Mtmr14, Prrt3, Or6d14, Bms1, Ninj2, Gm44124, Rimklb, Mfap5, Gm5112, Nop2, Tuba3a, Gpr19, Bcat1,
Gm6266, Smco2, Ergic2, 4732416N19Rik, Etfbkmt, Myadm, Gm44151, Leng1, Gm15929, Ppp1r37, Lipe, Gm23921, Itpkc, Zfp60, Eif3k, Zfp74, Cebpa, Ankrd27, Rgs9bp, Zfp507, E130304I02Rik, Zfp788, Gm2381, Zfp715, Siglecg,
Akt1s1, Tbc1d17, Prr12, Gm45564, Fut2b, Gm45442, Abcc6, Spty2d1, Gm32031, Atp10a, Mkrn3, Klf13, Det1, ENSMUSG00000108791, Whamm, Gm39043, Gm24552, Ankrd42, Gm37008, Gm44633, ENSMUSG00000110195, Inppl1, Tomt, Xntrpc, Rnf121,
Xndc1, Pgap2, Nup98, Trim12a, Gm15133, Mrpl17, Ipo7, Insc, Cacng3, Xpo6, Gm30928, Mvp, Spn, Rnf40, Cfap119, Bcl7c, Mir762, Tial1, Gm32816, Nsmce4a, Tacc2, Fgfr2, Ctbp2, Tcerg1l, Pnpla6,
Arglu1, Mir7654, A230072I06Rik, Nsd3, Adgra2, Cyp4v3, Ing2, ENSMUSG00000074357, ENSMUSG00000100706, Cep44, Csgalnact1, Lpl, Il12rb1, Slc10a7, Frem3, Smarca5, Gab1, ENSMUSG00000109587, Usp38, ENSMUSG00000074215, Gm37352, Tnpo2, Mmp2, Ddx19b, Znrf1,
Kars1, Terf2ip, Zdhhc7, 6430548M08Rik, ENSMUSG00000097812, Zc3h18, Fanca, Cog2, Gm45805, Pard3, Gm10717, Arhgap42, 1700019J19Rik, Panx1, Zfp26, ENSMUSG00000111812, 1810064F22Rik, Gm16165, Tbx20, Herpud2, Gm29642, Ntm, Gm27201, Dcps, Gm25630,
Slc37a2, Gm48081, ENSMUSG00000086360, Slc37a4, Gm26306, Sidt2, A830035O19Rik, Bud13, Cadm1, 2010007H06Rik, Pou2af3, Snupn, Ppcdc, Rab8b, M5C1000I18Rik, B230323A14Rik, Adam10, Myo5a, Elovl5, Cilk1, ENSMUSG00000056031, Morf4l1, Atr, 1700065D16Rik, Tfdp2,
Armc8, Nek11, Tlr9, ENSMUSG00000088317, Tmem115, Hyal1, Gpx1, Nbeal2, Mir128-2, Clasp2, C1galt1c1, ENSMUSG00000098271, Gabre, Cetn2, Nsdhl, Gab3, Prkx, Amer1, Slc7a3, Foxo4, Pin4, Rlim, Uprt, Sytl4, Ammecr1,
Gm15138, Cdkl5, Rai2, ENSMUSG00000089471, ENSMUSG00000087677, St18, Jph1, Efhc1, B3gat2, Smap1, Sdhaf4, ENSMUSG00000102495, Mgat4a, ENSMUSG00000060424, ENSMUSG00000097063, Mrps9, Col5a2, Wdr75, Nab1, Hibch, Sf3b1, ENSMUSG00000104310, Maip1, Tyw5, Gm55816,
Als2, Gm37737, Cd28, Mettl21a, Gm28982, Pikfyve, Idh1, Arpc2, Cops7b, Eif4e2, Dusp28, Gm24553, Serpinb8, Gm37920, Nckap5, Gm37772, Gm25384, Gm29597, Ikbke, Slc41a1, Slc45a3, Gm10538, Snrpe, Btg2, Cyb5r1,
Platr1, Gm28883, Rgs18, Hmcn1, Fam163a, Klhl20, Prrx1, 1700029M03Rik, Rxrg, Gm38381, Uhmk1, 4930500M09Rik, Atf6, ENSMUSG00000053925, Fcrla, Gm37450, Tagln2, Ifi207, Sdccag8, Cep170, Zbtb18, Gm26801, Gm37306, Stum, Mir6904,
Lefty1, Ephx1, Cnih3, Srp9, Gm38108, D730003I15Rik, Lpgat1, Hhat, H60c, Gm21321, Gm24726, Epm2a, Utrn, Ltv1, Adat2, Pex3, ENSMUSG00000019865, Vta1, C330004P14Rik, Abracl, Pex7, ENSMUSG00000111447, 4930455C13Rik, LOC139637970, Rps12,
Snora33, Gm23130, ENSMUSG00000080486, Enpp1, Rwdd1, Slc16a10, Sec63, ENSMUSG00000111171, Gm47392, Gm47580, Septin10, Sowahc, P4ha1, Gm17148, ENSMUSG00000094824, Sgpl1, Ppa1, Aifm2, Ccar1, Slc25a16, Ggt1, Gstt1, ENSMUSG00000112433, Agpat3, ENSMUSG00000112641,
Cnn2, Fam174c, Ndufs7, 2310011J03Rik, Timm13, Sgta, Zbtb7a, Gna15, Gm47697, Appl2, Rfx4, Ascl1, Washc3, Dram1, Gnptab, Arl1, Gm4925, Actr6, Nr2c1, Tmcc3, ENSMUSG00000112289, Eea1, Btg1, ENSMUSG00000112082, Gm34983,
ENSMUSG00000093762, Glipr1, Glipr1l3, Kcnmb4, Kcnmb4os2, Nup107, ENSMUSG00000112458, Xpot, Rxylt1, ENSMUSG00000112237, Mir546, Arhgap9, Inhbc, Nxph4, Ptges3, Mir6915, Rps26, Dgka, Tespa1, Rnf185, 8430429K09Rik, Znrf3, Ykt6, Zmiz2, Ppia
